# postsynaptic specialization

Organism: Bos taurus
Source: Gene Ontology annotations
Aspect: cellular component
Evidence codes: IBA biological aspect of ancestor; IEA electronic annotation

A network of proteins within and adjacent to the postsynaptic membrane. Its major components include neurotransmitter receptors and the proteins that spatially and functionally organize them such as anchoring and scaffolding molecules, signaling enzymes and cytoskeletal components.

Genes annotated directly (2):
- ARHGEF9 (Cdc42 guanine nucleotide exchange factor 9): is active in, IBA
- DLGAP1 (DLG associated protein 1): is active in, IBA

Genes annotated directly: is active in, IEA (4):
DLGAP3, DLGAP4, INSYN1, LHFPL4

Further genes annotated to more specific terms (216):
DVL1, TMEM108, ADGRB3, NETO2, BMPR2, A0AAA9S9T4, NCS1, RPL30, ELFN1, SIGMAR1, PTEN, GPHN, LIN7B, CRTAC1, LIN7C, DLG5, CACNG4, PTPRS, GRIA3, KCNT1, EPS8, DMTN, CAMK2G, SORCS3, KLHL17,
SHISA6, ATP7A, SLC12A5, ROBO2, HOMER3, LIN7A, NEURL1, CALN1, IGSF21, FBXO45, PAK2, SYN1, GOPC, PDPK1, NTM, SYNDIG1, MIB1, MPP2, PLEKHA5, NTRK2, ANKS1B, GABRB2, GLRA3, GRM1, GABRG2,
CHRNE, RNF112, GRIK4, LRRTM1, PRR7, ARHGEF2, GRIN2C, DTNBP1, CHRNB4, TSC2, GRID2, LRFN2, LRFN1, NLGN1, SEMA4B, GSK3B, PICK1, CHRND, RAPSN, CHRNA10, OPCML, CAMK2N1, PTK2B, VANGL2, LRRTM3,
ARF1, MYO6, PRRT1, CSMD2, CHRNB1, GLRA4, ASIC2, CHRNG, DCC, SLITRK5, ABHD17B, MAP1B, HOMER1, CABP1, ALS2, GAP43, CAMK2D, MPDZ, MAPK8IP2, RTN4, TMEM240, FABP5, SORCS2, NGFR, DLG4,
PKP4, PLPPR4, ADGRB1, IQSEC3, CAMK2B, CDK5R1, MAP2, SHANK1, LRRC4B, CAPZB, NPTN, CNKSR2, DROSHA, CACNA1C, NLGN2, SEMA4C, CRHR1, EGLN1, SLC8A2, GPER1, LRRC7, PTPRO, RPS25, PRICKLE1, GRIN3B,
CAMK2A, FYN, SHANK3, SLITRK1, MKLN1, ADCY1, DLG2, IGSF9B, SYN2, GLRB, SRGAP2, PPP1CA, MAP1A, EEF2K, BCR, LRFN4, GRM5, LRFN5, ABR, SYNGAP1, DGCR8, RPL38, SLC8A3, GSG1L, ADAM10,
CLSTN2, BSN, GRIN2B, NETO1, AKAP5, SEMA4F, EIF3A, CACNG5, GRIN3A, GRIN2A, SHISA8, GRIN2D, UBE3B, ADD2, ELFN2, CLSTN3, PRKN, GRIK5, NOTCH1, NECTIN3, CRIPT, HOMER2, GRIA2, GABRA1, SH2D5,
ABHD17C, CACNG3, INPP4A, ABHD17A, SLITRK3, GRIK3, USP50, DBNL, ADCY8, SCRIB, ADD3, CACNG7, CASP3, RPLP0, NEGR1, DAGLA, SHANK2, GNG3, DNM2, KCNH1, VASP, GRIN1, PALM, PPP1R9B, DAPK1,
FGF22, ERBIN, FAM81A, GLRA1, RGS14, SHISA9, RGS9, TRAPPC4, PSD, RGS7BP, DNAJC6, CACNG8, LRRC4C, PIP5K1C, SPTBN1, CDK5

Identifier: GO:0099572
Parent terms: is a organelle; part of postsynapse
Child terms with annotated genes: postsynaptic density (199); postsynaptic specialization, intracellular component (4); postsynaptic specialization of symmetric synapse (1); postsynaptic specialization membrane (96)
